larval foregut
Drosophila melanogaster, FlyBase phenotype annotations (phenotypic class, or the anatomical structure affected)

Genes whose perturbation gives this phenotype (1):
- SkpA (SKP1-related A): SkpA<1> PMID:12730292
